Organism: Caenorhabditis elegans
Source: WormEnrichr library GO Biological Process GeneRIF Predicted zscore
Set type: genes predicted for the term from their co-expression with genes already linked to it

Genes (200):
sel-5, mel-28, srgp-1, gls-1, F31F6.2, hmp-2, arid-1, trpp-9, pole-1, top-2, pqe-1, tsct-2, dock-11, gei-6, attf-3, F19B10.5, rict-1, bltp-2, sinh-1, F31F6.3, daf-1, gld-4, dpy-21, gon-14, snrp-200,
crml-1, cmtr-1, him-1, sax-2, npp-8, rig-4, sumv-1, gon-4, pqn-87, ced-5, rbr-2, dcap-2, apc-17, swsn-4, patr-1, gsox-1, depd-5, atm-1, pqn-59, hrpu-1, ani-1, hmr-1, M01B12.4, D1044.6, tol-1,
Y50D7A.8, fzr-1, mes-4, picc-1, F13B12.6, sqv-5, cdh-4, dhhc-8, ssl-1, C50F2.2, lin-36, isw-1, M03C11.3, lat-1, lex-1, F41H10.3, unc-40, sas-1, scc-2, let-363, coh-1, glp-1, jmjd-2, tlk-1, cbp-1,
mask-1, Y48G1C.8, egl-27, rcor-1, mrck-1, fnip-2, mex-5, ten-1, mbk-2, wnk-1, unc-71, npp-10, nhl-2, emb-5, smc-4, pis-1, F12F6.1, prp-8, daf-19, mig-38, let-711, dgk-4, pqn-65, dog-1, lin-13,
mcm-2, mys-2, cnk-1, kin-4, tra-2, athp-2, apr-1, K09E3.7, ttc-17, let-526, T11G6.5, pdzd-8, gldi-3, F26G1.1, pup-2, F54B3.1, meg-1, sam-10, ing-3, tmem-131, dpy-28, csb-1, mtm-3, rom-4, Y92H12BR.7,
icp-1, swsn-7, mex-1, smk-1, tres-1, npp-21, W04A8.6, par-3, taf-1, inx-7, larp-5, kin-18, znf-236, nos-1, M106.2, sel-8, mel-11, zfp-1, phf-10, meg-2, npp-7, taf-6.2, ubr-5, B0511.12, brf-1,
F56C9.10, citk-2, let-765, vab-1, trr-1, T24B8.7, Y79H2A.3, npp-3, noca-1, hcp-1, mes-1, sup-17, sax-7, sin-3, snf-6, xpo-1, mcd-1, scc-3, F23D12.2, num-1, C32D5.10, sur-2, trcs-2, ppm-1.D, ama-1,
smc-3, ZK524.4, hmp-1, set-16, mep-1, tag-266, dip-2, rin-1, hsr-9, csk-1, zif-1, nos-3, chd-7, maco-1, ZK829.9, pqn-20, glo-2, cam-1, daf-15, spat-3, cip-2A, ZK688.5, egrh-3, spr-5, baz-2

Set: regulation of Notch signaling pathway (GO:0008593)
